microRNA set: RP11-70L8.4
Species: Homo sapiens
Database: miEAA, NPInter precursor

microRNAs (3):
hsa-mir-107, hsa-mir-222, hsa-mir-29c
